Organism: Homo sapiens
Source: Harmonizome dataset GAD Gene-Disease Associations
Set type: disease
Association: gene-disease associations curated from genetic association studies
Measurement: genetic association by data aggregation from genome-wide association and other genetic association studies

Genes (18):
ADCY5, ADRA2A, AGMO, C2CD4B, CRY2, DGKB, FADS1, G6PC2, GCK, GCKR, GLIS3, IGF1, MADD, MTNR1B, PROX1, SLC2A2, SLC30A8, TCF7L2

Gene list: fasting glucose-related traits
An fasting blood glucose measurement is a measurement of glucose in the blood of a patient at some defined time point after eating. (Experimental Factor Ontology, EFO_0004465)
